Compound: RIPGBM
Species: Homo sapiens
Database: Probes & Drugs

Targets (10):
- NPSR1 (neuropeptide S receptor 1): biochemical pActivity 4.6
- LMNA (lamin A/C): biochemical pActivity 5.25
- KDM4E (lysine demethylase 4E): biochemical pActivity 4.8
- RAD51 (RAD51 recombinase): biochemical pActivity 6.11
- CAWG_05553: cellular pActivity 6.22
- FBXO3 (F-box protein 3): biochemical pActivity 6.45
- MAPT (microtubule associated protein tau): biochemical pActivity 4.72
- RORC (RAR related orphan receptor C): biochemical pActivity 4.78
- HTT (huntingtin): biochemical pActivity 5.05
- DNAB: biochemical pActivity 5.48
